Curated Gene Ontology annotations of one organism
Evidence codes: ISS sequence or structural similarity

host cell cytoplasm (cellular component, GO:0030430)
- L (RNA-directed RNA polymerase L): located in, ISS

GTPase activity (molecular function, GO:0003924)
- L: enables, ISS

Organism: Infectious hematopoietic necrosis virus - WRAC
